microRNA set: PCDH19
Species: Homo sapiens
Database: miEAA, NPInter mature

microRNAs (33):
- hsa-miR-513a-3p
- hsa-miR-196a-3p
- hsa-miR-4272
- hsa-miR-573
- hsa-miR-324-3p
- hsa-miR-223-3p
- hsa-miR-4458
- hsa-miR-21-3p
- hsa-miR-4500
- hsa-miR-30a-3p
- hsa-miR-450b-3p
- hsa-miR-484
- hsa-miR-642a-5p
- hsa-miR-3148
- hsa-miR-30d-3p
- hsa-miR-203a-3p
- hsa-miR-340-3p
- hsa-miR-330-3p
- hsa-miR-3155a
- hsa-miR-196b-3p
- hsa-miR-30b-3p
- hsa-miR-599
- hsa-miR-20b-3p
- hsa-miR-570-3p
- hsa-miR-3171
- hsa-miR-2053
- hsa-miR-592
- hsa-miR-16-2-3p
- hsa-miR-195-3p
- hsa-miR-34a-3p
- hsa-miR-30e-3p
- hsa-miR-30c-1-3p
- hsa-miR-98-5p
